Relations of Homo sapiens HOXB2 in curated interaction databases, through Pathway Commons

HOXB2 interacts with ARID1B (IntAct) [PMID 35016035]; ARID3B (IntAct) [PMID 35016035]; CREBBP (BioGRID/HPRD) [PMID 11585930]; DDX39A (BioGRID) [PMID 32393512]; DTX2 (IntAct/BioGRID) [PMID 32296183]; EP300 (IntAct/HPRD) [PMID 11585930, 35016035]; FOXP4 (IntAct) [PMID 35016035]; HOMER1 (IntAct) [PMID 35016035]; HOMER2 (IntAct) [PMID 35016035]; KMT2D (IntAct) [PMID 35016035]; MID2 (IntAct/BioGRID) [PMID 32296183]; MNDA (HPRD) [PMID 16458891]; MORN3 (IntAct/BioGRID) [PMID 32296183]; MVK (IntAct) [PMID 35016035]; NCOA1 (IntAct) [PMID 35016035]; NDOR1 (IntAct/BioGRID) [PMID 32296183]; PBX4 (IntAct/BioGRID) [PMID 32296183]; PPP2R2D (IntAct) [PMID 35016035]; PRDM16 (IntAct) [PMID 35016035]; RCHY1 (BioGRID) [PMID 26496426]; RECQL (IntAct) [PMID 35016035]; RUNX1T1 (IntAct/BioGRID) [PMID 32296183]; SATB2 (IntAct) [PMID 35016035]; SOD1 (HPRD) [PMID 16079151]; SYNE2 (IntAct) [PMID 35016035].
HOXB2 interacts with TNKS (IntAct) [PMID 35016035]; TNKS2 (IntAct) [PMID 12080061, 22153077, 35016035]; TRIM24 (IntAct) [PMID 35016035]; UBASH3B (IntAct/BioGRID) [PMID 32296183]; ZEB2 (IntAct) [PMID 35016035]; ZMIZ2 (IntAct) [PMID 35016035]; ZNF410 (IntAct/BioGRID) [PMID 32296183]; ZNF518A (IntAct) [PMID 35016035]; ZNF518B (IntAct) [PMID 35016035]; ZYG11A (BioGRID) [PMID 33961781].